GSX2 (GS homeobox 2)
Homo sapiens, ChEA3 tissue library, other lower GI

Content: genes co-expressed with the factor in samples of this tissue

Co-expressed genes (300):
LLNLR-271C9.1, RP5-884C9.3, RP13-685P2.8, RP5-944M2.4, MTND4P25, GABRA5, FAM124A, RP11-857B24.3, RP11-368P15.2, FAM167A, H3P38, MTND4LP19, AC024082.4, SERTM2, RP11-10F11.4, ACTL7A, RP11-93I21.2, RP11-216P16.4, RP11-206L10.17, RP11-640N20.5, NETO1, MAGOH3P, CACNG7, CYP2F2P, RP11-413E1.2,
MTND4P33, NOS2P1, MAGEB16, AC079395.1, ALDH1L2, RP11-404K5.3, TGFBI, AC006987.4, NPM1P11, RP11-599B13.8, RP11-639F1.1, SHC3, HTR1B, CTD-2509G16.1, TRBVB, LLNLR-276E7.1, NID1, ANP32BP2, AC139085.2, TAS2R9, FAM90A10, CUX1, CTD-2228K2.2, CALD1, FBLN5,
FAM131C, SPOCK1, VGF, ANTXR1, RP11-597A11.3, PLBD2, GOLGA2P3Y, RP11-417J1.3, AC000078.5, RNF182, RP11-1198D22.1, CRISPLD2, OR5AU1, ZFP36L1, RASL11B, CITED2, AC083855.5, PSG1, FABP7P2, RP11-730A19.9, CTB-60B18.22, OR5K1, KCND2, OR4D5, CBS,
NF1P8, KLHL10, PWWP3B, DNM1P34, FNDC3A, SPOCD1, RP11-96F8.1, KCNK2, MAMLD1, PHB1P21, RP11-1348G14.6, MKX, EDA2R, RPS26P6, ULBP2, RP11-589M4.4, AP001052.1, OFD1P2Y, SLC2A10, KCTD7, DDX39AP1, GJA3, ST6GALNAC5, MASP1, WNT5A,
HSPB6, LPAR1, PCDHGB2, SERINC4, LINC03041, AC113618.2, XPOT, OFD1P8Y, TIMP2, RP11-451O18.1, TPP1, SCDP1, PDGFRB, OFD1P3Y, PGAM1P7, DDX43P1, CTD-2224J9.8, NID2, FAM180A, CTB-88F18.3, DPY19L2P5, LRRC3C, SIGLEC18P, HCN2, KRT83,
OR10G5P, MMP2, HOXD13, RAB3B, OR1F2P, RP11-537H15.4, SCN8A, RP11-534I8.1, RP1-72A23.3, AC008265.2, OR52U1P, RP11-19N8.2, FGF7, CREB3L2, RPL7AP57, RPS26P15, RP11-570J4.1, STH, NRBF2P2, SH3PXD2A, TRMT112P2, MMP14, RP5-1142J19.2, CDC42EP3, RP11-58A17.2,
S1PR3, PDE7B, CTC-503J8.2, GAB2, NPM1P40, ADARB1, HS3ST3A1, ZMAT3, SRP68P3, CLMP, SETD7, SLC6A9, STS, RP11-552J9.13, OGFRL1, OFD1P18Y, SST, SLC7A11, PFN1P12, PCDHGB7, CCL8, SRGNP1, KRTAP10-13P, OFD1P5Y, OPN1LW,
TBC1D3D, OR2AK2, SLC1A5, CHST2, CH17-164J11.1, RP11-686D22.2, HNRNPA1P19, CRTC3, LOX, MTND5P33, LDLR, KLF17P2, ARHGAP23, RP11-310H4.6, LPA, NT5E, CALU, PCDHGA9, LTBP2, KLF7, ASAP1, VAT1L, CTC-422A18.2, BACE1, PAPPA,
RP11-541M12.3, TRAJ25, SPMAP2L, CDH13, AXL, FADS2, ADRA1D, ECE1, MARK2P14, RAI14, STC2, EPAS1, OR10G8, DUSP7, TSKU, RAB23, OR6L2P, KB-288A10.17, PRAMEF36P, HOXD10, ELL2, RPL37P4, C11orf87, MAP1LC3B, IGFBP4,
ADAMTS1, SINHCAFP3, AFAP1, RIN2, GARS1, CTD-2319I12.9, RP11-629O1.4, FUCA1P1, LOXL2, RP11-528A10.1, IFNA6, CYP2C61P, VAX2, KRT28, ADM2, RP11-736N17.9, RP11-425D10.1, RP5-882O7.4, LATS2, PRKCA, SULF1, SNAI2, TSSK5P, CTD-2218G20.1, PATL1,
PEAR1, RP11-989E6.13, FOXO1, SYPL2, RP11-5P18.10, TGFB1, RP11-109M19.4, PCDHGB5, PDCD1LG2, SRPX2, OPN1MW2, PXDN, F2R, MXRA8, ERMP1, ST6GALNAC4P1, DPYSL2, PCDHGA2, IRX4, CEACAMP8, HAUS4P1, PXK, RP11-616K6.1, RHOB, PRRX1,
ADAMTS2, RP11-973N13.5, KLHL29, RP11-322A17.3, FHL2, DERL1, F2RL2, GTF3AP1, ACVR1, APBA1, KDELR3, PPIAP24, AC068491.3, TGM2, CGB7, CHCHD2P11, DCBLD1, KCTD10, CTB-180A7.8, RFKP1, DNAJC8P1, OR10G1P, MCCD1P2, OPN1MW3, RP11-65J3.6
